Gene set: wolff-parkinson-white syndrome
Species: Homo sapiens
Database: Harmonizome dataset DISEASES Text-mining Gene-Disease Association Evidence Scores
Description: A disorder of the cardiac conduction system of the heart characterized by ventricular preexcitation due to the presence of an abnormal accessory atrioventricular electrical conduction pathway. (Human Phenotype Ontology, HP_0001716)
Set type: disease
Association: gene-disease associations from automated text-mining of biomedical literature
Measurement: association by text-mining

Genes (60):
- PRKAG2 (protein kinase AMP-activated non-catalytic subunit gamma 2)
- AP2A2 (adaptor related protein complex 2 subunit alpha 2)
- FUS (FUS DNA/RNA binding protein)
- PRKAG3 (protein kinase AMP-activated non-catalytic subunit gamma 3)
- GJC3 (gap junction protein gamma 3)
- PRKAA2 (protein kinase AMP-activated catalytic subunit alpha 2)
- PRMT6 (protein arginine methyltransferase 6)
- FBXL15 (F-box and leucine rich repeat protein 15)
- MYBPC1 (myosin binding protein C1)
- WARS1 (tryptophanyl-tRNA synthetase 1)
- GYS1 (glycogen synthase 1)
- TIMELESS (timeless circadian regulator)
- TUBGCP4 (tubulin gamma complex component 4)
- ERAS (ES cell expressed Ras)
- CARM1 (coactivator associated arginine methyltransferase 1)
- IMPDH2 (inosine monophosphate dehydrogenase 2)
- LAMP2 (lysosome associated membrane protein 2)
- MYH6 (myosin heavy chain 6)
- TBX2 (T-box transcription factor 2)
- PGAM2 (phosphoglycerate mutase 2)
- DUT (deoxyuridine triphosphatase)
- SLK (STE20 like kinase)
- GJA5 (gap junction protein alpha 5)
- ACOT13 (acyl-CoA thioesterase 13)
- JAG1 (jagged canonical Notch ligand 1)
- PRMT1 (protein arginine methyltransferase 1)
- PTPRN2 (protein tyrosine phosphatase receptor type N2)
- YARS1 (tyrosyl-tRNA synthetase 1)
- CPLX4 (complexin 4)
- MAP9 (microtubule associated protein 9)
- STK11 (serine/threonine kinase 11)
- ACSL1 (acyl-CoA synthetase long chain family member 1)
- SCN5A (sodium voltage-gated channel alpha subunit 5)
- IMPDH1 (inosine monophosphate dehydrogenase 1)
- GREM2 (gremlin 2, DAN family BMP antagonist)
- BMP2 (bone morphogenetic protein 2)
- PYGM (glycogen phosphorylase, muscle associated)
- CBS (cystathionine beta-synthase)
- NOTCH1 (notch receptor 1)
- MYH7 (myosin heavy chain 7)
- IGLV2-8 (immunoglobulin lambda variable 2-8)
- GJA1 (gap junction protein alpha 1)
- KCNH2 (potassium voltage-gated channel subfamily H member 2)
- FKTN (fukutin)
- ATIC (5-aminoimidazole-4-carboxamide ribonucleotide formyltransferase/IMP cyclohydrolase)
- TWIST1 (twist family bHLH transcription factor 1)
- COX5A (cytochrome c oxidase subunit 5A)
- NINJ1 (ninjurin 1)
- GAA (alpha glucosidase)
- IRF6 (interferon regulatory factor 6)
- PIDD1 (p53-induced death domain protein 1)
- PCLAF (PCNA clamp associated factor)
- DAG1 (dystroglycan 1)
- CD59 (CD59 molecule (CD59 blood group))
- PYGB (glycogen phosphorylase B)
- PYGL (glycogen phosphorylase L)
- PRRC2A (proline rich coiled-coil 2A)
- TNC (tenascin C)
- SMOX (spermine oxidase)
- SDCBP (syndecan binding protein)
